Cell type: Cholinergic neuron, Embryo
Species: Mus musculus
Database: CellMarker 2.0
Cell Ontology: CL:0000108
Papers: The single-cell transcriptional landscape of mammalian organogenesis. Nature 2019 (PMID 30787437)
Tissue: Embryo
Condition: normal

Marker genes (3):
- Chat (choline O-acetyltransferase): experiment (PMID 30787437)
- Slit2 (slit guidance ligand 2): experiment (PMID 30787437)
- Slit3 (slit guidance ligand 3): experiment (PMID 30787437)
